Organism: Mus musculus
Source: miEAA, miRTarBase mature

microRNAs (3):
mmu-miR-1932, mmu-miR-129-5p, mmu-miR-450a-5p

microRNA set: Pmepa1
